# phosphatidylethanolamine binding

Organism: Gallus gallus
Source: Gene Ontology annotations
Aspect: molecular function
Evidence codes: IBA biological aspect of ancestor; IEA electronic annotation

Binding to a phosphatidylethanolamine, a class of glycerophospholipids in which a phosphatidyl group is esterified to the hydroxyl group of ethanolamine.

Genes annotated directly (2):
- NF1 (neurofibromin 1): enables, IEA
- PLTP (phospholipid transfer protein): enables, IEA

Genes annotated directly: enables, IBA (4):
- ESYT1 (extended synaptotagmin 1)
- ESYT3 (extended synaptotagmin 3)
- GABARAPL2 (GABA type A receptor associated protein like 2)
- MAP1LC3B (microtubule associated protein 1 light chain 3 beta)

Identifier: GO:0008429
Parent terms: is a phospholipid binding
